Relations of Homo sapiens NRIP3 in MSigDB transcription factor motif sets, through Pathway Commons

NRIP3 has its expression controlled by ARNT; ATF4; JUN; LEF1; MAX; MYC; NFE2; NR1H4; PAX4; PITX2; TCF3.